Organism: Homo sapiens
Source: Enrichr library Elsevier Pathway Collection
Set type: genes taking part in a curated pathway
Resource: http://www.transgene.ru/disease-pathways/

Genes (12):
- HLA-DRB1 (major histocompatibility complex, class II, DR beta 1)
- IFNG (interferon gamma)
- IL17A (interleukin 17A)
- IL1A (interleukin 1 alpha)
- IL2 (interleukin 2)
- IL4 (interleukin 4)
- IL6 (interleukin 6)
- IL7 (interleukin 7)
- MBP (myelin basic protein)
- MOG (myelin oligodendrocyte glycoprotein)
- PLP1 (proteolipid protein 1)
- TNF (tumor necrosis factor)

Gene set: MBP/MOG/PLP in Immune System Activation
